Gene list: PMC7616986-EMS181817-supplement-Supplemenatry_tables.pdf-370-BNC2_BNC2
Species: Homo sapiens
Database: Harmonizome dataset Rummagene Transcription Factor Associations 2026
Study: PMC7616986
Set type: transcription factor
Association: gene-transcription factor associations from automated text-mining of biomedical literature
Measurement: association by text-mining

Genes (21):
- ALG12 (ALG12 alpha-1,6-mannosyltransferase)
- CD53 (CD53 molecule)
- EGFL8 (EGF like domain multiple 8)
- EYA2 (EYA transcriptional coactivator and phosphatase 2)
- F10 (coagulation factor X)
- GPSM3 (G protein signaling modulator 3)
- GRPEL2 (GrpE like 2, mitochondrial)
- H2AC16 (H2A clustered histone 16)
- HAUS3 (HAUS augmin like complex subunit 3)
- IL7 (interleukin 7)
- KATNAL2 (katanin catalytic subunit A1 like 2)
- LGALS7 (galectin 7)
- PI4KB (phosphatidylinositol 4-kinase beta)
- PUS10 (pseudouridine synthase 10)
- RAP2A (RAP2A, member of RAS oncogene family)
- RAPGEF4 (Rap guanine nucleotide exchange factor 4)
- RBM11 (RNA binding motif protein 11)
- RTN3 (reticulon 3)
- SYMPK (symplekin scaffold protein)
- TRAF7 (TNF receptor associated factor 7)
- ZHX3 (zinc fingers and homeoboxes 3)
